rix1 complex
Homo sapiens, Harmonizome dataset COMPARTMENTS Text-mining Protein Localization Evidence Scores

A protein complex that comprises Rix1p, Ipi1p and Ipi3p, and is required for processing of ITS2 sequences from 35S pre-rRNA. The Rix1 complex has been identified in budding yeast and fission yeast, and members of this complex are conserved in higher eukaryotes. (Gene Ontology, GO_0097344)

Set type: cellular component
Association: protein-cellular component associations from automated text-mining of biomedical literature
Measurement: association by text-mining

Genes (7):
TEX10, WDR18, LAS1L, NOL9, SENP3, PELP1, FBLL1
